microRNA set: cytoskeleton (GO:0005856)
Species: Homo sapiens
Database: miEAA, GO Annotations indirect mature

microRNAs (1670):
hsa-let-7a-5p, hsa-let-7b-5p, hsa-let-7c-5p, hsa-let-7d-5p, hsa-let-7e-5p, hsa-let-7f-5p, hsa-let-7g-5p, hsa-let-7i-3p, hsa-let-7i-5p, hsa-miR-1-3p, hsa-miR-100-3p, hsa-miR-100-5p, hsa-miR-101-3p, hsa-miR-101-5p, hsa-miR-103a-2-5p, hsa-miR-103a-3p, hsa-miR-105-5p, hsa-miR-106a-5p, hsa-miR-106b-5p, hsa-miR-107, hsa-miR-10a-3p, hsa-miR-10a-5p, hsa-miR-10b-5p, hsa-miR-1178-3p, hsa-miR-1178-5p,
hsa-miR-1180-3p, hsa-miR-1182, hsa-miR-1185-5p, hsa-miR-1193, hsa-miR-1197, hsa-miR-1200, hsa-miR-1202, hsa-miR-1204, hsa-miR-1206, hsa-miR-1207-3p, hsa-miR-1207-5p, hsa-miR-122-5p, hsa-miR-1224-3p, hsa-miR-1225-5p, hsa-miR-1226-3p, hsa-miR-1226-5p, hsa-miR-1227-3p, hsa-miR-1228-3p, hsa-miR-1228-5p, hsa-miR-1229-3p, hsa-miR-1229-5p, hsa-miR-122b-5p, hsa-miR-1231, hsa-miR-1234-3p, hsa-miR-1236-3p,
hsa-miR-1236-5p, hsa-miR-1237-3p, hsa-miR-1237-5p, hsa-miR-124-3p, hsa-miR-1244, hsa-miR-1245b-3p, hsa-miR-1246, hsa-miR-1247-3p, hsa-miR-1248, hsa-miR-1249-5p, hsa-miR-1250-3p, hsa-miR-1252-3p, hsa-miR-1252-5p, hsa-miR-1253, hsa-miR-1255a, hsa-miR-1255b-5p, hsa-miR-1257, hsa-miR-125a-3p, hsa-miR-125a-5p, hsa-miR-125b-2-3p, hsa-miR-125b-5p, hsa-miR-126-3p, hsa-miR-1260a, hsa-miR-1260b, hsa-miR-1264,
hsa-miR-1265, hsa-miR-1266-3p, hsa-miR-1266-5p, hsa-miR-1268a, hsa-miR-1268b, hsa-miR-127-5p, hsa-miR-1270, hsa-miR-1271-3p, hsa-miR-1272, hsa-miR-1273h-3p, hsa-miR-1273h-5p, hsa-miR-1275, hsa-miR-1276, hsa-miR-1277-3p, hsa-miR-1277-5p, hsa-miR-1279, hsa-miR-128-3p, hsa-miR-1281, hsa-miR-1283, hsa-miR-1285-3p, hsa-miR-1286, hsa-miR-1287-5p, hsa-miR-1288-5p, hsa-miR-1289, hsa-miR-129-5p,
hsa-miR-1290, hsa-miR-1291, hsa-miR-1292-3p, hsa-miR-1293, hsa-miR-1294, hsa-miR-1295a, hsa-miR-1295b-5p, hsa-miR-1296-5p, hsa-miR-1297, hsa-miR-1298-5p, hsa-miR-1299, hsa-miR-1301-3p, hsa-miR-1301-5p, hsa-miR-1302, hsa-miR-1303, hsa-miR-1304-3p, hsa-miR-1304-5p, hsa-miR-1305, hsa-miR-1306-5p, hsa-miR-1307-3p, hsa-miR-130a-3p, hsa-miR-130a-5p, hsa-miR-130b-3p, hsa-miR-130b-5p, hsa-miR-132-3p,
hsa-miR-132-5p, hsa-miR-1321, hsa-miR-1322, hsa-miR-1323, hsa-miR-133a-3p, hsa-miR-133a-5p, hsa-miR-133b, hsa-miR-134-5p, hsa-miR-1343-3p, hsa-miR-1343-5p, hsa-miR-135a-5p, hsa-miR-135b-3p, hsa-miR-136-5p, hsa-miR-137-3p, hsa-miR-138-1-3p, hsa-miR-138-2-3p, hsa-miR-138-5p, hsa-miR-139-3p, hsa-miR-139-5p, hsa-miR-140-3p, hsa-miR-141-5p, hsa-miR-142-3p, hsa-miR-142-5p, hsa-miR-143-3p, hsa-miR-143-5p,
hsa-miR-144-3p, hsa-miR-144-5p, hsa-miR-145-3p, hsa-miR-145-5p, hsa-miR-1468-3p, hsa-miR-146a-5p, hsa-miR-146b-3p, hsa-miR-146b-5p, hsa-miR-1470, hsa-miR-1471, hsa-miR-147a, hsa-miR-147b-3p, hsa-miR-148a-3p, hsa-miR-148b-3p, hsa-miR-149-3p, hsa-miR-149-5p, hsa-miR-150-5p, hsa-miR-151a-5p, hsa-miR-151b, hsa-miR-152-5p, hsa-miR-153-3p, hsa-miR-153-5p, hsa-miR-1537-5p, hsa-miR-1538, hsa-miR-154-3p,
hsa-miR-155-3p, hsa-miR-155-5p, hsa-miR-15a-5p, hsa-miR-15b-5p, hsa-miR-16-1-3p, hsa-miR-16-2-3p, hsa-miR-16-5p, hsa-miR-17-3p, hsa-miR-17-5p, hsa-miR-181a-2-3p, hsa-miR-181a-3p, hsa-miR-181a-5p, hsa-miR-181b-2-3p, hsa-miR-181b-3p, hsa-miR-181b-5p, hsa-miR-181c-3p, hsa-miR-181c-5p, hsa-miR-181d-5p, hsa-miR-182-3p, hsa-miR-1825, hsa-miR-1827, hsa-miR-183-3p, hsa-miR-183-5p, hsa-miR-184, hsa-miR-185-3p,
hsa-miR-185-5p, hsa-miR-186-3p, hsa-miR-186-5p, hsa-miR-187-3p, hsa-miR-187-5p, hsa-miR-188-5p, hsa-miR-18a-3p, hsa-miR-18a-5p, hsa-miR-18b-3p, hsa-miR-1908-3p, hsa-miR-1908-5p, hsa-miR-1909-3p, hsa-miR-190a-3p, hsa-miR-191-3p, hsa-miR-191-5p, hsa-miR-1910-3p, hsa-miR-1912-3p, hsa-miR-1914-3p, hsa-miR-1914-5p, hsa-miR-1915-3p, hsa-miR-1915-5p, hsa-miR-192-3p, hsa-miR-192-5p, hsa-miR-193a-3p, hsa-miR-193b-3p,
hsa-miR-193b-5p, hsa-miR-194-3p, hsa-miR-194-5p, hsa-miR-195-3p, hsa-miR-195-5p, hsa-miR-196a-3p, hsa-miR-196a-5p, hsa-miR-196b-5p, hsa-miR-197-3p, hsa-miR-197-5p, hsa-miR-1972, hsa-miR-1976, hsa-miR-198, hsa-miR-199a-3p, hsa-miR-199a-5p, hsa-miR-199b-5p, hsa-miR-19a-3p, hsa-miR-19a-5p, hsa-miR-19b-1-5p, hsa-miR-19b-2-5p, hsa-miR-19b-3p, hsa-miR-200b-3p, hsa-miR-200c-3p, hsa-miR-200c-5p, hsa-miR-202-3p,
hsa-miR-202-5p, hsa-miR-203a-3p, hsa-miR-203a-5p, hsa-miR-204-3p, hsa-miR-204-5p, hsa-miR-205-3p, hsa-miR-206, hsa-miR-208a-3p, hsa-miR-208a-5p, hsa-miR-208b-3p, hsa-miR-208b-5p, hsa-miR-20a-5p, hsa-miR-20b-5p, hsa-miR-21-5p, hsa-miR-210-3p, hsa-miR-210-5p, hsa-miR-211-3p, hsa-miR-2110, hsa-miR-2113, hsa-miR-2115-3p, hsa-miR-2115-5p, hsa-miR-2116-3p, hsa-miR-212-5p, hsa-miR-214-3p, hsa-miR-214-5p,
hsa-miR-215-3p, hsa-miR-215-5p, hsa-miR-216a-3p, hsa-miR-216a-5p, hsa-miR-216b-3p, hsa-miR-216b-5p, hsa-miR-217-5p, hsa-miR-218-5p, hsa-miR-219a-2-3p, hsa-miR-219b-3p, hsa-miR-221-3p, hsa-miR-221-5p, hsa-miR-222-3p, hsa-miR-222-5p, hsa-miR-223-3p, hsa-miR-223-5p, hsa-miR-224-3p, hsa-miR-224-5p, hsa-miR-2276-3p, hsa-miR-2278, hsa-miR-2355-5p, hsa-miR-2392, hsa-miR-23a-3p, hsa-miR-23a-5p, hsa-miR-23b-3p,
hsa-miR-23b-5p, hsa-miR-23c, hsa-miR-24-1-5p, hsa-miR-24-2-5p, hsa-miR-24-3p, hsa-miR-2467-3p, hsa-miR-2467-5p, hsa-miR-25-3p, hsa-miR-25-5p, hsa-miR-2681-5p, hsa-miR-2682-3p, hsa-miR-2682-5p, hsa-miR-26a-1-3p, hsa-miR-26a-2-3p, hsa-miR-26a-5p, hsa-miR-26b-5p, hsa-miR-27a-3p, hsa-miR-27a-5p, hsa-miR-27b-3p, hsa-miR-28-5p, hsa-miR-2861, hsa-miR-2909, hsa-miR-296-3p, hsa-miR-296-5p, hsa-miR-297,
hsa-miR-298, hsa-miR-299-3p, hsa-miR-29a-3p, hsa-miR-29b-1-5p, hsa-miR-29b-2-5p, hsa-miR-29b-3p, hsa-miR-29c-3p, hsa-miR-300, hsa-miR-301a-3p, hsa-miR-301a-5p, hsa-miR-301b-3p, hsa-miR-301b-5p, hsa-miR-302a-3p, hsa-miR-302b-3p, hsa-miR-302c-3p, hsa-miR-302d-3p, hsa-miR-302e, hsa-miR-302f, hsa-miR-3064-5p, hsa-miR-3065-3p, hsa-miR-3065-5p, hsa-miR-3074-5p, hsa-miR-30a-3p, hsa-miR-30a-5p, hsa-miR-30b-3p,
hsa-miR-30b-5p, hsa-miR-30c-1-3p, hsa-miR-30c-2-3p, hsa-miR-30c-5p, hsa-miR-30d-3p, hsa-miR-30d-5p, hsa-miR-30e-3p, hsa-miR-30e-5p, hsa-miR-31-3p, hsa-miR-31-5p, hsa-miR-3116, hsa-miR-3117-5p, hsa-miR-3119, hsa-miR-3120-3p, hsa-miR-3122, hsa-miR-3123, hsa-miR-3124-3p, hsa-miR-3125, hsa-miR-3126-5p, hsa-miR-3132, hsa-miR-3133, hsa-miR-3134, hsa-miR-3135a, hsa-miR-3135b, hsa-miR-3136-3p,
hsa-miR-3136-5p, hsa-miR-3138, hsa-miR-3143, hsa-miR-3144-5p, hsa-miR-3148, hsa-miR-3149, hsa-miR-3150a-3p, hsa-miR-3150b-3p, hsa-miR-3151-3p, hsa-miR-3151-5p, hsa-miR-3152-3p, hsa-miR-3152-5p, hsa-miR-3153, hsa-miR-3155a, hsa-miR-3155b, hsa-miR-3157-3p, hsa-miR-3157-5p, hsa-miR-3158-5p, hsa-miR-3160-3p, hsa-miR-3163, hsa-miR-3165, hsa-miR-3166, hsa-miR-3167, hsa-miR-3170, hsa-miR-3173-3p,
hsa-miR-3173-5p, hsa-miR-3174, hsa-miR-3175, hsa-miR-3176, hsa-miR-3179, hsa-miR-3180, hsa-miR-3180-3p, hsa-miR-3180-5p, hsa-miR-3182, hsa-miR-3183, hsa-miR-3184-5p, hsa-miR-3185, hsa-miR-3186-5p, hsa-miR-3187-5p, hsa-miR-3188, hsa-miR-3189-3p, hsa-miR-3189-5p, hsa-miR-3190-5p, hsa-miR-3191-3p, hsa-miR-3191-5p, hsa-miR-3192-3p, hsa-miR-3192-5p, hsa-miR-3194-3p, hsa-miR-3194-5p, hsa-miR-3196,
hsa-miR-3197, hsa-miR-3198, hsa-miR-3199, hsa-miR-32-3p, hsa-miR-32-5p, hsa-miR-3202, hsa-miR-320a-3p, hsa-miR-320b, hsa-miR-320c, hsa-miR-320d, hsa-miR-320e, hsa-miR-323a-5p, hsa-miR-324-3p, hsa-miR-324-5p, hsa-miR-326, hsa-miR-328-3p, hsa-miR-328-5p, hsa-miR-329-3p, hsa-miR-329-5p, hsa-miR-330-3p, hsa-miR-330-5p, hsa-miR-331-3p, hsa-miR-335-3p, hsa-miR-335-5p, hsa-miR-337-3p,
hsa-miR-338-3p, hsa-miR-338-5p, hsa-miR-339-5p, hsa-miR-33a-3p, hsa-miR-33a-5p, hsa-miR-33b-3p, hsa-miR-33b-5p, hsa-miR-340-3p, hsa-miR-340-5p, hsa-miR-342-3p, hsa-miR-342-5p, hsa-miR-345-3p, hsa-miR-346, hsa-miR-34a-5p, hsa-miR-34b-5p, hsa-miR-34c-5p, hsa-miR-3529-3p, hsa-miR-3605-3p, hsa-miR-3605-5p, hsa-miR-3606-3p, hsa-miR-3609, hsa-miR-361-3p, hsa-miR-361-5p, hsa-miR-3611, hsa-miR-3612,
hsa-miR-3613-3p, hsa-miR-3614-3p, hsa-miR-3616-3p, hsa-miR-3616-5p, hsa-miR-3617-5p, hsa-miR-3619-3p, hsa-miR-3619-5p, hsa-miR-362-3p, hsa-miR-362-5p, hsa-miR-3622a-3p, hsa-miR-3622a-5p, hsa-miR-3622b-3p, hsa-miR-3622b-5p, hsa-miR-363-3p, hsa-miR-363-5p, hsa-miR-3646, hsa-miR-3649, hsa-miR-3650, hsa-miR-3652, hsa-miR-3655, hsa-miR-3658, hsa-miR-3659, hsa-miR-365a-3p, hsa-miR-365a-5p, hsa-miR-365b-3p,
hsa-miR-365b-5p, hsa-miR-3660, hsa-miR-3662, hsa-miR-3663-3p, hsa-miR-3664-3p, hsa-miR-3665, hsa-miR-3666, hsa-miR-3667-3p, hsa-miR-367-3p, hsa-miR-3671, hsa-miR-3672, hsa-miR-3675-3p, hsa-miR-3677-3p, hsa-miR-3677-5p, hsa-miR-3678-3p, hsa-miR-3679-3p, hsa-miR-3679-5p, hsa-miR-3680-3p, hsa-miR-3681-3p, hsa-miR-3682-3p, hsa-miR-3682-5p, hsa-miR-3685, hsa-miR-3686, hsa-miR-3688-3p, hsa-miR-3688-5p,
hsa-miR-3689a-3p, hsa-miR-3689b-3p, hsa-miR-3689c, hsa-miR-3689d, hsa-miR-369-3p, hsa-miR-3691-3p, hsa-miR-3691-5p, hsa-miR-3692-3p, hsa-miR-370-5p, hsa-miR-3714, hsa-miR-371a-3p, hsa-miR-371b-3p, hsa-miR-372-3p, hsa-miR-373-3p, hsa-miR-374a-3p, hsa-miR-374a-5p, hsa-miR-374b-3p, hsa-miR-374b-5p, hsa-miR-374c-5p, hsa-miR-375-3p, hsa-miR-376a-3p, hsa-miR-376b-3p, hsa-miR-376b-5p, hsa-miR-376c-3p, hsa-miR-376c-5p,
hsa-miR-377-3p, hsa-miR-377-5p, hsa-miR-378a-3p, hsa-miR-378a-5p, hsa-miR-378b, hsa-miR-378c, hsa-miR-378d, hsa-miR-378e, hsa-miR-378f, hsa-miR-378g, hsa-miR-378h, hsa-miR-378i, hsa-miR-379-3p, hsa-miR-379-5p, hsa-miR-380-3p, hsa-miR-381-3p, hsa-miR-382-3p, hsa-miR-382-5p, hsa-miR-383-3p, hsa-miR-383-5p, hsa-miR-384, hsa-miR-3911, hsa-miR-3912-3p, hsa-miR-3912-5p, hsa-miR-3913-5p,
hsa-miR-3914, hsa-miR-3915, hsa-miR-3916, hsa-miR-3917, hsa-miR-3919, hsa-miR-3922-5p, hsa-miR-3924, hsa-miR-3925-3p, hsa-miR-3925-5p, hsa-miR-3926, hsa-miR-3927-3p, hsa-miR-3927-5p, hsa-miR-3928-3p, hsa-miR-3928-5p, hsa-miR-3929, hsa-miR-3934-5p, hsa-miR-3935, hsa-miR-3936, hsa-miR-3937, hsa-miR-3940-5p, hsa-miR-3941, hsa-miR-3942-3p, hsa-miR-3942-5p, hsa-miR-3944-5p, hsa-miR-3945,
hsa-miR-3972, hsa-miR-3973, hsa-miR-3975, hsa-miR-3976, hsa-miR-3978, hsa-miR-410-3p, hsa-miR-411-3p, hsa-miR-411-5p, hsa-miR-412-3p, hsa-miR-421, hsa-miR-422a, hsa-miR-423-3p, hsa-miR-423-5p, hsa-miR-424-5p, hsa-miR-425-3p, hsa-miR-425-5p, hsa-miR-4251, hsa-miR-4252, hsa-miR-4253, hsa-miR-4254, hsa-miR-4257, hsa-miR-4258, hsa-miR-4259, hsa-miR-4260, hsa-miR-4261,
hsa-miR-4263, hsa-miR-4265, hsa-miR-4267, hsa-miR-4268, hsa-miR-4269, hsa-miR-4270, hsa-miR-4271, hsa-miR-4272, hsa-miR-4274, hsa-miR-4275, hsa-miR-4276, hsa-miR-4279, hsa-miR-4281, hsa-miR-4282, hsa-miR-4283, hsa-miR-4284, hsa-miR-4286, hsa-miR-4287, hsa-miR-4289, hsa-miR-429, hsa-miR-4292, hsa-miR-4293, hsa-miR-4294, hsa-miR-4295, hsa-miR-4296,
hsa-miR-4297, hsa-miR-4298, hsa-miR-4300, hsa-miR-4301, hsa-miR-4303, hsa-miR-4305, hsa-miR-4306, hsa-miR-4307, hsa-miR-4308, hsa-miR-4309, hsa-miR-431-5p, hsa-miR-4310, hsa-miR-4311, hsa-miR-4312, hsa-miR-4313, hsa-miR-4314, hsa-miR-4316, hsa-miR-4317, hsa-miR-4318, hsa-miR-4319, hsa-miR-432-3p, hsa-miR-432-5p, hsa-miR-4320, hsa-miR-4322, hsa-miR-4324,
hsa-miR-4325, hsa-miR-4326, hsa-miR-4328, hsa-miR-4330, hsa-miR-4418, hsa-miR-4420, hsa-miR-4421, hsa-miR-4422, hsa-miR-4423-3p, hsa-miR-4424, hsa-miR-4428, hsa-miR-4429, hsa-miR-4430, hsa-miR-4433a-3p, hsa-miR-4433b-3p, hsa-miR-4434, hsa-miR-4435, hsa-miR-4436b-3p, hsa-miR-4436b-5p, hsa-miR-4437, hsa-miR-4438, hsa-miR-4439, hsa-miR-4441, hsa-miR-4443, hsa-miR-4445-5p,
hsa-miR-4446-3p, hsa-miR-4446-5p, hsa-miR-4447, hsa-miR-4448, hsa-miR-4449, hsa-miR-4451, hsa-miR-4453, hsa-miR-4455, hsa-miR-4457, hsa-miR-4458, hsa-miR-4464, hsa-miR-4465, hsa-miR-4468, hsa-miR-4469, hsa-miR-4471, hsa-miR-4472, hsa-miR-4473, hsa-miR-4475, hsa-miR-4476, hsa-miR-4477a, hsa-miR-4477b, hsa-miR-4478, hsa-miR-448, hsa-miR-4480, hsa-miR-4483,
hsa-miR-4486, hsa-miR-4487, hsa-miR-4488, hsa-miR-4489, hsa-miR-4491, hsa-miR-4492, hsa-miR-4493, hsa-miR-4495, hsa-miR-4496, hsa-miR-4497, hsa-miR-4498, hsa-miR-449a, hsa-miR-449b-3p, hsa-miR-449b-5p, hsa-miR-449c-5p, hsa-miR-4500, hsa-miR-4504, hsa-miR-4505, hsa-miR-4507, hsa-miR-4508, hsa-miR-4509, hsa-miR-450a-1-3p, hsa-miR-450a-2-3p, hsa-miR-450b-5p, hsa-miR-4510,
hsa-miR-4513, hsa-miR-4514, hsa-miR-4515, hsa-miR-4516, hsa-miR-4517, hsa-miR-4518, hsa-miR-4519, hsa-miR-451a, hsa-miR-451b, hsa-miR-4520-3p, hsa-miR-4520-5p, hsa-miR-4523, hsa-miR-4524a-3p, hsa-miR-4524a-5p, hsa-miR-4524b-3p, hsa-miR-4524b-5p, hsa-miR-4525, hsa-miR-4526, hsa-miR-4530, hsa-miR-4531, hsa-miR-4533, hsa-miR-4534, hsa-miR-4536-3p, hsa-miR-4536-5p, hsa-miR-4537,
hsa-miR-4538, hsa-miR-454-3p, hsa-miR-454-5p, hsa-miR-455-3p, hsa-miR-455-5p, hsa-miR-4632-5p, hsa-miR-4633-3p, hsa-miR-4633-5p, hsa-miR-4635, hsa-miR-4638-3p, hsa-miR-4638-5p, hsa-miR-4639-3p, hsa-miR-4643, hsa-miR-4644, hsa-miR-4646-5p, hsa-miR-4648, hsa-miR-4649-3p, hsa-miR-4649-5p, hsa-miR-4650-3p, hsa-miR-4651, hsa-miR-4652-5p, hsa-miR-4653-3p, hsa-miR-4656, hsa-miR-4657, hsa-miR-4659a-3p,
hsa-miR-4659a-5p, hsa-miR-4659b-3p, hsa-miR-4659b-5p, hsa-miR-4661-3p, hsa-miR-4662a-5p, hsa-miR-4663, hsa-miR-4664-5p, hsa-miR-4665-3p, hsa-miR-4665-5p, hsa-miR-4666a-3p, hsa-miR-4667-3p, hsa-miR-4668-5p, hsa-miR-4671-3p, hsa-miR-4673, hsa-miR-4674, hsa-miR-4675, hsa-miR-4676-5p, hsa-miR-4679, hsa-miR-4681, hsa-miR-4683, hsa-miR-4684-3p, hsa-miR-4684-5p, hsa-miR-4685-3p, hsa-miR-4685-5p, hsa-miR-4686,
hsa-miR-4687-5p, hsa-miR-4688, hsa-miR-4689, hsa-miR-4690-3p, hsa-miR-4690-5p, hsa-miR-4691-3p, hsa-miR-4691-5p, hsa-miR-4692, hsa-miR-4694-3p, hsa-miR-4695-3p, hsa-miR-4695-5p, hsa-miR-4696, hsa-miR-4697-5p, hsa-miR-4698, hsa-miR-4699-5p, hsa-miR-4700-3p, hsa-miR-4701-5p, hsa-miR-4703-3p, hsa-miR-4703-5p, hsa-miR-4704-3p, hsa-miR-4705, hsa-miR-4706, hsa-miR-4707-5p, hsa-miR-4708-5p, hsa-miR-4709-3p,
hsa-miR-4710, hsa-miR-4711-5p, hsa-miR-4712-3p, hsa-miR-4713-5p, hsa-miR-4716-3p, hsa-miR-4716-5p, hsa-miR-4717-3p, hsa-miR-4717-5p, hsa-miR-4719, hsa-miR-4720-3p, hsa-miR-4721, hsa-miR-4722-3p, hsa-miR-4722-5p, hsa-miR-4723-3p, hsa-miR-4723-5p, hsa-miR-4724-3p, hsa-miR-4724-5p, hsa-miR-4725-3p, hsa-miR-4725-5p, hsa-miR-4726-3p, hsa-miR-4727-5p, hsa-miR-4728-5p, hsa-miR-4729, hsa-miR-4731-5p, hsa-miR-4732-3p,
hsa-miR-4732-5p, hsa-miR-4733-5p, hsa-miR-4735-5p, hsa-miR-4736, hsa-miR-4738-3p, hsa-miR-4739, hsa-miR-4740-3p, hsa-miR-4741, hsa-miR-4742-3p, hsa-miR-4744, hsa-miR-4745-3p, hsa-miR-4746-3p, hsa-miR-4746-5p, hsa-miR-4747-5p, hsa-miR-4748, hsa-miR-4749-5p, hsa-miR-4752, hsa-miR-4753-3p, hsa-miR-4753-5p, hsa-miR-4755-3p, hsa-miR-4756-3p, hsa-miR-4756-5p, hsa-miR-4757-5p, hsa-miR-4758-3p, hsa-miR-4761-3p,
hsa-miR-4761-5p, hsa-miR-4762-3p, hsa-miR-4763-3p, hsa-miR-4763-5p, hsa-miR-4764-3p, hsa-miR-4765, hsa-miR-4768-3p, hsa-miR-4768-5p, hsa-miR-4769-3p, hsa-miR-4770, hsa-miR-4771, hsa-miR-4775, hsa-miR-4776-3p, hsa-miR-4778-3p, hsa-miR-4779, hsa-miR-4780, hsa-miR-4781-5p, hsa-miR-4783-3p, hsa-miR-4784, hsa-miR-4786-3p, hsa-miR-4786-5p, hsa-miR-4787-5p, hsa-miR-4789-3p, hsa-miR-4789-5p, hsa-miR-4793-3p,
hsa-miR-4793-5p, hsa-miR-4795-3p, hsa-miR-4795-5p, hsa-miR-4796-3p, hsa-miR-4800-5p, hsa-miR-4802-5p, hsa-miR-4803, hsa-miR-4804-5p, hsa-miR-483-3p, hsa-miR-483-5p, hsa-miR-484, hsa-miR-485-5p, hsa-miR-486-3p, hsa-miR-486-5p, hsa-miR-487a-3p, hsa-miR-488-3p, hsa-miR-489-3p, hsa-miR-489-5p, hsa-miR-490-3p, hsa-miR-491-5p, hsa-miR-493-3p, hsa-miR-493-5p, hsa-miR-494-3p, hsa-miR-495-3p, hsa-miR-495-5p,
hsa-miR-496, hsa-miR-497-5p, hsa-miR-498-5p, hsa-miR-4999-3p, hsa-miR-499a-3p, hsa-miR-499b-3p, hsa-miR-499b-5p, hsa-miR-5000-5p, hsa-miR-5001-3p, hsa-miR-5001-5p, hsa-miR-5003-3p, hsa-miR-5003-5p, hsa-miR-5004-3p, hsa-miR-5006-5p, hsa-miR-5007-3p, hsa-miR-5008-5p, hsa-miR-5009-3p, hsa-miR-500b-3p, hsa-miR-500b-5p, hsa-miR-501-3p, hsa-miR-5010-3p, hsa-miR-5010-5p, hsa-miR-5011-5p, hsa-miR-502-3p, hsa-miR-502-5p,
hsa-miR-503-5p, hsa-miR-504-3p, hsa-miR-504-5p, hsa-miR-5047, hsa-miR-505-3p, hsa-miR-506-3p, hsa-miR-506-5p, hsa-miR-507, hsa-miR-508-5p, hsa-miR-5088-5p, hsa-miR-5089-3p, hsa-miR-5089-5p, hsa-miR-509-3-5p, hsa-miR-509-3p, hsa-miR-509-5p, hsa-miR-5093, hsa-miR-510-3p, hsa-miR-5100, hsa-miR-511-3p, hsa-miR-512-3p, hsa-miR-513a-3p, hsa-miR-513a-5p, hsa-miR-513b-5p, hsa-miR-513c-3p, hsa-miR-514a-5p,
hsa-miR-515-3p, hsa-miR-515-5p, hsa-miR-516a-3p, hsa-miR-516b-3p, hsa-miR-517-5p, hsa-miR-517a-3p, hsa-miR-517b-3p, hsa-miR-517c-3p, hsa-miR-5186, hsa-miR-5189-5p, hsa-miR-518c-5p, hsa-miR-518d-5p, hsa-miR-518e-5p, hsa-miR-518f-5p, hsa-miR-5190, hsa-miR-5193, hsa-miR-5194, hsa-miR-5195-3p, hsa-miR-5195-5p, hsa-miR-5196-3p, hsa-miR-5196-5p, hsa-miR-5197-3p, hsa-miR-519a-3p, hsa-miR-519a-5p, hsa-miR-519b-3p,
hsa-miR-519b-5p, hsa-miR-519c-3p, hsa-miR-519c-5p, hsa-miR-519d-3p, hsa-miR-519d-5p, hsa-miR-519e-3p, hsa-miR-519e-5p, hsa-miR-520a-3p, hsa-miR-520a-5p, hsa-miR-520b-3p, hsa-miR-520c-3p, hsa-miR-520c-5p, hsa-miR-520d-3p, hsa-miR-520e-3p, hsa-miR-520f-3p, hsa-miR-520f-5p, hsa-miR-520g-3p, hsa-miR-520g-5p, hsa-miR-520h, hsa-miR-522-3p, hsa-miR-522-5p, hsa-miR-523-5p, hsa-miR-524-3p, hsa-miR-525-3p, hsa-miR-525-5p,
hsa-miR-526a-5p, hsa-miR-526b-3p, hsa-miR-526b-5p, hsa-miR-532-3p, hsa-miR-532-5p, hsa-miR-539-5p, hsa-miR-542-3p, hsa-miR-543, hsa-miR-544a, hsa-miR-544b, hsa-miR-545-3p, hsa-miR-545-5p, hsa-miR-548a-5p, hsa-miR-548aa, hsa-miR-548ab, hsa-miR-548ac, hsa-miR-548ad-3p, hsa-miR-548ad-5p, hsa-miR-548ae-3p, hsa-miR-548ae-5p, hsa-miR-548ah-3p, hsa-miR-548ah-5p, hsa-miR-548aj-3p, hsa-miR-548aj-5p, hsa-miR-548ak,
hsa-miR-548am-3p, hsa-miR-548am-5p, hsa-miR-548an, hsa-miR-548ao-5p, hsa-miR-548ap-3p, hsa-miR-548ap-5p, hsa-miR-548aq-3p, hsa-miR-548aq-5p, hsa-miR-548ar-5p, hsa-miR-548as-3p, hsa-miR-548as-5p, hsa-miR-548at-3p, hsa-miR-548au-3p, hsa-miR-548au-5p, hsa-miR-548av-5p, hsa-miR-548aw, hsa-miR-548ax, hsa-miR-548ay-3p, hsa-miR-548ay-5p, hsa-miR-548b-3p, hsa-miR-548b-5p, hsa-miR-548bb-3p, hsa-miR-548bb-5p, hsa-miR-548c-3p, hsa-miR-548c-5p,
hsa-miR-548d-3p, hsa-miR-548d-5p, hsa-miR-548e-5p, hsa-miR-548f-5p, hsa-miR-548g-5p, hsa-miR-548h-3p, hsa-miR-548h-5p, hsa-miR-548i, hsa-miR-548j-3p, hsa-miR-548j-5p, hsa-miR-548k, hsa-miR-548l, hsa-miR-548n, hsa-miR-548o-3p, hsa-miR-548o-5p, hsa-miR-548s, hsa-miR-548t-3p, hsa-miR-548u, hsa-miR-548v, hsa-miR-548w, hsa-miR-548x-3p, hsa-miR-548x-5p, hsa-miR-548y, hsa-miR-548z, hsa-miR-550a-3-5p,
hsa-miR-550a-3p, hsa-miR-550a-5p, hsa-miR-550b-2-5p, hsa-miR-551b-5p, hsa-miR-554, hsa-miR-555, hsa-miR-556-5p, hsa-miR-557, hsa-miR-5572, hsa-miR-558, hsa-miR-5581-5p, hsa-miR-5582-3p, hsa-miR-5582-5p, hsa-miR-5583-3p, hsa-miR-5585-5p, hsa-miR-5586-3p, hsa-miR-5587-3p, hsa-miR-5587-5p, hsa-miR-5589-3p, hsa-miR-5589-5p, hsa-miR-559, hsa-miR-5590-3p, hsa-miR-5590-5p, hsa-miR-5591-5p, hsa-miR-561-5p,
hsa-miR-562, hsa-miR-567, hsa-miR-568, hsa-miR-5680, hsa-miR-5681a, hsa-miR-5681b, hsa-miR-5682, hsa-miR-5685, hsa-miR-5688, hsa-miR-5690, hsa-miR-5691, hsa-miR-5692a, hsa-miR-5692b, hsa-miR-5692c, hsa-miR-5693, hsa-miR-5694, hsa-miR-5695, hsa-miR-5696, hsa-miR-5697, hsa-miR-5698, hsa-miR-5699-3p, hsa-miR-5699-5p, hsa-miR-570-3p, hsa-miR-5700, hsa-miR-5701,
hsa-miR-5702, hsa-miR-5703, hsa-miR-571, hsa-miR-573, hsa-miR-574-3p, hsa-miR-574-5p, hsa-miR-575, hsa-miR-576-3p, hsa-miR-576-5p, hsa-miR-578, hsa-miR-5787, hsa-miR-579-3p, hsa-miR-582-3p, hsa-miR-582-5p, hsa-miR-583, hsa-miR-584-3p, hsa-miR-584-5p, hsa-miR-585-3p, hsa-miR-586, hsa-miR-587, hsa-miR-588, hsa-miR-589-3p, hsa-miR-590-3p, hsa-miR-591, hsa-miR-593-3p,
hsa-miR-597-3p, hsa-miR-597-5p, hsa-miR-603, hsa-miR-605-3p, hsa-miR-605-5p, hsa-miR-6071, hsa-miR-6077, hsa-miR-6079, hsa-miR-608, hsa-miR-6081, hsa-miR-6085, hsa-miR-6086, hsa-miR-6088, hsa-miR-609, hsa-miR-612, hsa-miR-6124, hsa-miR-6127, hsa-miR-6128, hsa-miR-6129, hsa-miR-613, hsa-miR-6130, hsa-miR-6131, hsa-miR-6132, hsa-miR-6133, hsa-miR-6134,
hsa-miR-615-3p, hsa-miR-615-5p, hsa-miR-6165, hsa-miR-619-5p, hsa-miR-620, hsa-miR-621, hsa-miR-623, hsa-miR-624-3p, hsa-miR-625-3p, hsa-miR-625-5p, hsa-miR-626, hsa-miR-627-3p, hsa-miR-629-3p, hsa-miR-629-5p, hsa-miR-633, hsa-miR-635, hsa-miR-636, hsa-miR-637, hsa-miR-640, hsa-miR-641, hsa-miR-642a-3p, hsa-miR-642b-3p, hsa-miR-642b-5p, hsa-miR-644a, hsa-miR-645,
hsa-miR-646, hsa-miR-648, hsa-miR-6499-3p, hsa-miR-650, hsa-miR-6500-5p, hsa-miR-6501-3p, hsa-miR-6502-5p, hsa-miR-6504-3p, hsa-miR-6504-5p, hsa-miR-6505-5p, hsa-miR-6506-5p, hsa-miR-6507-3p, hsa-miR-6507-5p, hsa-miR-6509-3p, hsa-miR-651-3p, hsa-miR-6510-3p, hsa-miR-6510-5p, hsa-miR-6511a-5p, hsa-miR-6511b-5p, hsa-miR-6512-3p, hsa-miR-6513-3p, hsa-miR-6513-5p, hsa-miR-6514-3p, hsa-miR-6514-5p, hsa-miR-6515-5p,
hsa-miR-6516-3p, hsa-miR-6516-5p, hsa-miR-652-3p, hsa-miR-653-3p, hsa-miR-655-3p, hsa-miR-656-5p, hsa-miR-657, hsa-miR-658, hsa-miR-659-3p, hsa-miR-660-3p, hsa-miR-660-5p, hsa-miR-661, hsa-miR-663a, hsa-miR-663b, hsa-miR-664a-3p, hsa-miR-664b-3p, hsa-miR-664b-5p, hsa-miR-665, hsa-miR-668-3p, hsa-miR-670-5p, hsa-miR-671-5p, hsa-miR-6715a-3p, hsa-miR-6715b-3p, hsa-miR-6715b-5p, hsa-miR-6716-5p,
hsa-miR-6719-3p, hsa-miR-6720-5p, hsa-miR-6721-5p, hsa-miR-6722-3p, hsa-miR-6726-5p, hsa-miR-6727-3p, hsa-miR-6728-3p, hsa-miR-6729-5p, hsa-miR-6730-3p, hsa-miR-6730-5p, hsa-miR-6731-5p, hsa-miR-6732-5p, hsa-miR-6733-5p, hsa-miR-6734-3p, hsa-miR-6734-5p, hsa-miR-6735-3p, hsa-miR-6735-5p, hsa-miR-6737-5p, hsa-miR-6738-3p, hsa-miR-6738-5p, hsa-miR-6739-3p, hsa-miR-6739-5p, hsa-miR-6740-3p, hsa-miR-6740-5p, hsa-miR-6741-3p,
hsa-miR-6742-3p, hsa-miR-6742-5p, hsa-miR-6743-3p, hsa-miR-6743-5p, hsa-miR-6744-3p, hsa-miR-6745, hsa-miR-6746-3p, hsa-miR-6746-5p, hsa-miR-6747-3p, hsa-miR-6747-5p, hsa-miR-6748-5p, hsa-miR-6749-3p, hsa-miR-675-3p, hsa-miR-6750-5p, hsa-miR-6751-5p, hsa-miR-6752-3p, hsa-miR-6752-5p, hsa-miR-6754-5p, hsa-miR-6756-5p, hsa-miR-6757-3p, hsa-miR-6758-3p, hsa-miR-6758-5p, hsa-miR-676-5p, hsa-miR-6760-5p, hsa-miR-6761-3p,
hsa-miR-6761-5p, hsa-miR-6762-3p, hsa-miR-6763-5p, hsa-miR-6764-3p, hsa-miR-6764-5p, hsa-miR-6765-5p, hsa-miR-6766-5p, hsa-miR-6767-3p, hsa-miR-6768-3p, hsa-miR-6768-5p, hsa-miR-6769a-3p, hsa-miR-6769a-5p, hsa-miR-6769b-3p, hsa-miR-6769b-5p, hsa-miR-6770-5p, hsa-miR-6771-3p, hsa-miR-6771-5p, hsa-miR-6772-3p, hsa-miR-6772-5p, hsa-miR-6773-3p, hsa-miR-6774-5p, hsa-miR-6775-3p, hsa-miR-6776-5p, hsa-miR-6777-3p, hsa-miR-6777-5p,
hsa-miR-6778-3p, hsa-miR-6779-3p, hsa-miR-6779-5p, hsa-miR-6780a-3p, hsa-miR-6780a-5p, hsa-miR-6780b-3p, hsa-miR-6780b-5p, hsa-miR-6781-3p, hsa-miR-6782-5p, hsa-miR-6783-3p, hsa-miR-6783-5p, hsa-miR-6784-3p, hsa-miR-6784-5p, hsa-miR-6785-5p, hsa-miR-6786-3p, hsa-miR-6786-5p, hsa-miR-6787-5p, hsa-miR-6788-5p, hsa-miR-6789-3p, hsa-miR-6790-3p, hsa-miR-6790-5p, hsa-miR-6791-3p, hsa-miR-6791-5p, hsa-miR-6792-3p, hsa-miR-6792-5p,
hsa-miR-6793-5p, hsa-miR-6794-3p, hsa-miR-6794-5p, hsa-miR-6795-3p, hsa-miR-6795-5p, hsa-miR-6796-3p, hsa-miR-6796-5p, hsa-miR-6797-5p, hsa-miR-6798-5p, hsa-miR-6799-3p, hsa-miR-6799-5p, hsa-miR-6800-5p, hsa-miR-6801-3p, hsa-miR-6801-5p, hsa-miR-6802-3p, hsa-miR-6802-5p, hsa-miR-6803-5p, hsa-miR-6804-3p, hsa-miR-6804-5p, hsa-miR-6805-3p, hsa-miR-6805-5p, hsa-miR-6806-3p, hsa-miR-6807-3p, hsa-miR-6807-5p, hsa-miR-6808-3p,
hsa-miR-6808-5p, hsa-miR-6809-3p, hsa-miR-6809-5p, hsa-miR-6810-3p, hsa-miR-6810-5p, hsa-miR-6811-3p, hsa-miR-6811-5p, hsa-miR-6812-5p, hsa-miR-6813-3p, hsa-miR-6813-5p, hsa-miR-6814-5p, hsa-miR-6815-5p, hsa-miR-6816-5p, hsa-miR-6817-3p, hsa-miR-6817-5p, hsa-miR-6818-3p, hsa-miR-6819-3p, hsa-miR-6819-5p, hsa-miR-6821-3p, hsa-miR-6821-5p, hsa-miR-6822-3p, hsa-miR-6822-5p, hsa-miR-6824-3p, hsa-miR-6824-5p, hsa-miR-6825-3p,
hsa-miR-6825-5p, hsa-miR-6826-3p, hsa-miR-6826-5p, hsa-miR-6827-3p, hsa-miR-6827-5p, hsa-miR-6828-3p, hsa-miR-6828-5p, hsa-miR-6829-3p, hsa-miR-6829-5p, hsa-miR-6830-5p, hsa-miR-6831-3p, hsa-miR-6831-5p, hsa-miR-6832-5p, hsa-miR-6833-3p, hsa-miR-6834-3p, hsa-miR-6834-5p, hsa-miR-6835-3p, hsa-miR-6835-5p, hsa-miR-6836-3p, hsa-miR-6836-5p, hsa-miR-6837-5p, hsa-miR-6838-5p, hsa-miR-6839-3p, hsa-miR-6840-3p, hsa-miR-6840-5p,
hsa-miR-6842-3p, hsa-miR-6842-5p, hsa-miR-6843-3p, hsa-miR-6844, hsa-miR-6845-3p, hsa-miR-6846-3p, hsa-miR-6846-5p, hsa-miR-6847-3p, hsa-miR-6847-5p, hsa-miR-6848-3p, hsa-miR-6848-5p, hsa-miR-6849-3p, hsa-miR-6850-3p, hsa-miR-6851-3p, hsa-miR-6851-5p, hsa-miR-6852-5p, hsa-miR-6853-3p, hsa-miR-6853-5p, hsa-miR-6854-3p, hsa-miR-6855-3p, hsa-miR-6855-5p, hsa-miR-6856-5p, hsa-miR-6857-3p, hsa-miR-6857-5p, hsa-miR-6858-3p,
hsa-miR-6858-5p, hsa-miR-6859-3p, hsa-miR-6859-5p, hsa-miR-6860, hsa-miR-6861-5p, hsa-miR-6862-3p, hsa-miR-6862-5p, hsa-miR-6864-5p, hsa-miR-6865-5p, hsa-miR-6866-3p, hsa-miR-6866-5p, hsa-miR-6867-3p, hsa-miR-6867-5p, hsa-miR-6868-3p, hsa-miR-6869-5p, hsa-miR-6870-3p, hsa-miR-6870-5p, hsa-miR-6871-3p, hsa-miR-6872-3p, hsa-miR-6873-3p, hsa-miR-6873-5p, hsa-miR-6875-3p, hsa-miR-6875-5p, hsa-miR-6876-3p, hsa-miR-6876-5p,
hsa-miR-6877-3p, hsa-miR-6878-5p, hsa-miR-6879-3p, hsa-miR-6879-5p, hsa-miR-6880-5p, hsa-miR-6881-3p, hsa-miR-6881-5p, hsa-miR-6883-3p, hsa-miR-6883-5p, hsa-miR-6884-3p, hsa-miR-6884-5p, hsa-miR-6885-3p, hsa-miR-6885-5p, hsa-miR-6887-3p, hsa-miR-6887-5p, hsa-miR-6888-5p, hsa-miR-6889-5p, hsa-miR-6890-3p, hsa-miR-6890-5p, hsa-miR-6891-5p, hsa-miR-6892-3p, hsa-miR-6892-5p, hsa-miR-6893-5p, hsa-miR-6894-5p, hsa-miR-6895-3p,
hsa-miR-7-1-3p, hsa-miR-7-2-3p, hsa-miR-7-5p, hsa-miR-708-5p, hsa-miR-7106-3p, hsa-miR-7106-5p, hsa-miR-7107-5p, hsa-miR-7108-3p, hsa-miR-7108-5p, hsa-miR-7109-5p, hsa-miR-711, hsa-miR-7110-3p, hsa-miR-7110-5p, hsa-miR-7111-3p, hsa-miR-7111-5p, hsa-miR-7113-3p, hsa-miR-7113-5p, hsa-miR-7114-5p, hsa-miR-7150, hsa-miR-7151-3p, hsa-miR-7151-5p, hsa-miR-7152-5p, hsa-miR-7153-5p, hsa-miR-7154-3p, hsa-miR-7154-5p,
hsa-miR-7155-3p, hsa-miR-7155-5p, hsa-miR-7156-3p, hsa-miR-7157-5p, hsa-miR-7160-5p, hsa-miR-7161-5p, hsa-miR-7162-3p, hsa-miR-7162-5p, hsa-miR-744-3p, hsa-miR-744-5p, hsa-miR-7515, hsa-miR-759, hsa-miR-760, hsa-miR-761, hsa-miR-762, hsa-miR-765, hsa-miR-766-3p, hsa-miR-766-5p, hsa-miR-767-5p, hsa-miR-769-3p, hsa-miR-769-5p, hsa-miR-7703, hsa-miR-7843-3p, hsa-miR-7843-5p, hsa-miR-7845-5p,
hsa-miR-7849-3p, hsa-miR-7851-3p, hsa-miR-7853-5p, hsa-miR-7854-3p, hsa-miR-7855-5p, hsa-miR-7973, hsa-miR-7977, hsa-miR-802, hsa-miR-8052, hsa-miR-8054, hsa-miR-8055, hsa-miR-8056, hsa-miR-8059, hsa-miR-8060, hsa-miR-8062, hsa-miR-8063, hsa-miR-8064, hsa-miR-8065, hsa-miR-8068, hsa-miR-8070, hsa-miR-8071, hsa-miR-8073, hsa-miR-8077, hsa-miR-8082, hsa-miR-8084,
hsa-miR-8085, hsa-miR-8485, hsa-miR-873-5p, hsa-miR-874-5p, hsa-miR-875-3p, hsa-miR-876-5p, hsa-miR-877-3p, hsa-miR-877-5p, hsa-miR-885-5p, hsa-miR-887-3p, hsa-miR-887-5p, hsa-miR-888-3p, hsa-miR-890, hsa-miR-891a-3p, hsa-miR-891a-5p, hsa-miR-892a, hsa-miR-9-3p, hsa-miR-9-5p, hsa-miR-920, hsa-miR-922, hsa-miR-924, hsa-miR-92a-1-5p, hsa-miR-92a-2-5p, hsa-miR-92a-3p, hsa-miR-92b-3p,
hsa-miR-93-3p, hsa-miR-93-5p, hsa-miR-935, hsa-miR-936, hsa-miR-937-5p, hsa-miR-939-3p, hsa-miR-939-5p, hsa-miR-940, hsa-miR-941, hsa-miR-942-3p, hsa-miR-942-5p, hsa-miR-943, hsa-miR-944, hsa-miR-95-5p, hsa-miR-9500, hsa-miR-96-5p, hsa-miR-98-5p, hsa-miR-99a-5p, hsa-miR-99b-3p, hsa-miR-99b-5p
